Organism: Homo sapiens
Source: Harmonizome dataset GAD Gene-Disease Associations
Set type: disease
Association: gene-disease associations curated from genetic association studies
Measurement: genetic association by data aggregation from genome-wide association and other genetic association studies

Genes (7):
RAB38, RFK, RELN, SGCD, KCNB2, WDR7, AXDND1

Gene set: multiple sclerosis (age of onset)
disease cluster belonging to disease group immune (Genetic Association Database)
